Organism: Homo sapiens
Source: miEAA, GO Annotations indirect mature

microRNAs (7):
hsa-miR-3121-5p, hsa-miR-3671, hsa-miR-4762-5p, hsa-miR-500a-5p, hsa-miR-501-5p, hsa-miR-607, hsa-miR-616-3p

microRNA set: progesterone biosynthetic process (GO:0006701)
